Organism: Homo sapiens
Source: Probes & Drugs

Targets (13):
- ALDH1A1 (aldehyde dehydrogenase 1 family member A1): biochemical pActivity 5.5
- CASP1 (caspase 1): biochemical pActivity 4.8
- CASP7 (caspase 7): biochemical pActivity 4.8
- GAA (alpha glucosidase): biochemical pActivity 4.5
- GLA (galactosidase alpha): biochemical pActivity 4.45
- HPGD (15-hydroxyprostaglandin dehydrogenase): biochemical pActivity 5.5
- HSD17B10 (hydroxysteroid 17-beta dehydrogenase 10): biochemical pActivity 4.6
- IMPA1 (inositol monophosphatase 1): biochemical pActivity 4.9
- KDM4E (lysine demethylase 4E): biochemical pActivity 4.5
- MAPK1 (mitogen-activated protein kinase 1): biochemical pActivity 5.45
- MAPT (microtubule associated protein tau): biochemical pActivity 4.88
- SMN1 (survival of motor neuron 1, telomeric): biochemical pActivity 4.7
- TSHR (thyroid stimulating hormone receptor): biochemical pActivity 4.4

Compound: PD230655
